# Mulibrey nanism ORPHA:2576

Organism: Homo sapiens
Source: Enrichr library Orphanet Augmented 2021
Set type: genes associated with a disease
Resource: http://www.orphadata.org/

Genes (101):
- DHX40 (DEAH-box helicase 40)
- SELENOI (selenoprotein I)
- HOMER1 (homer scaffold protein 1)
- PARG (poly(ADP-ribose) glycohydrolase)
- VAPB (VAMP associated protein B and C)
- EEF1A2 (eukaryotic translation elongation factor 1 alpha 2)
- PUS7 (pseudouridine synthase 7)
- AARS1 (alanyl-tRNA synthetase 1)
- CAMK2N2 (calcium/calmodulin dependent protein kinase II inhibitor 2)
- ZNF286A (zinc finger protein 286A)
- CHN1 (chimerin 1)
- MYH10 (myosin heavy chain 10)
- MIB1 (MIB E3 ubiquitin protein ligase 1)
- USP32 (ubiquitin specific peptidase 32)
- SPIN1 (spindlin 1)
- HSP90AA1 (heat shock protein 90 alpha family class A member 1)
- CAMSAP2 (calmodulin regulated spectrin associated protein family member 2)
- CAPRIN1 (cell cycle associated protein 1)
- PCDHA11 (protocadherin alpha 11)
- TP53BP1 (tumor protein p53 binding protein 1)
- RAD54B (RAD54 homolog B)
- TMEM237 (transmembrane protein 237)
- TMTC3 (transmembrane O-mannosyltransferase targeting cadherins 3)
- CAND1 (cullin associated and neddylation dissociated 1)
- SUPT16H (SPT16 homolog, facilitates chromatin remodeling subunit)
- SKA2 (spindle and kinetochore associated complex subunit 2)
- PRKCI (protein kinase C iota)
- PFN2 (profilin 2)
- GDAP1 (ganglioside induced differentiation associated protein 1)
- CKAP5 (cytoskeleton associated protein 5)
- SET (SET nuclear proto-oncogene)
- FAM234B (family with sequence similarity 234 member B)
- RIMS4 (regulating synaptic membrane exocytosis 4)
- PTPN11 (protein tyrosine phosphatase non-receptor type 11)
- TASOR2 (transcription activation suppressor family member 2)
- LMBR1 (limb development membrane protein 1)
- NUCKS1 (nuclear casein kinase and cyclin dependent kinase substrate 1)
- CSDE1 (cold shock domain containing E1)
- XPOT (exportin for tRNA)
- TRIM37 (tripartite motif containing 37)
- PSMD12 (proteasome 26S subunit, non-ATPase 12)
- ARPP19 (cAMP regulated phosphoprotein 19)
- FBXO21 (F-box protein 21)
- ZFR (zinc finger RNA binding protein)
- CIT (citron rho-interacting serine/threonine kinase)
- INTS2 (integrator complex subunit 2)
- FRMD5 (FERM domain containing 5)
- ZFP1 (ZFP1 zinc finger protein)
- SYT1 (synaptotagmin 1)
- LYPD6 (LY6/PLAUR domain containing 6)
- HEATR6 (HEAT repeat containing 6)
- EPB41L5 (erythrocyte membrane protein band 4.1 like 5)
- NAA35 (N-alpha-acetyltransferase 35, NatC auxiliary subunit)
- SLC39A6 (solute carrier family 39 member 6)
- TOMM70 (translocase of outer mitochondrial membrane 70)
- KIAA1549 (KIAA1549)
- TRUB1 (TruB pseudouridine synthase family member 1)
- DYNC1H1 (dynein cytoplasmic 1 heavy chain 1)
- EXOC5 (exocyst complex component 5)
- BRMS1L (BRMS1 like transcriptional repressor)
- WDHD1 (WD repeat and HMG-box DNA binding protein 1)
- LARP4 (La ribonucleoprotein 4)
- HACD3 (3-hydroxyacyl-CoA dehydratase 3)
- IARS1 (isoleucyl-tRNA synthetase 1)
- KIFBP (kinesin family binding protein)
- PFDN4 (prefoldin subunit 4)
- ACACA (acetyl-CoA carboxylase alpha)
- CLTC (clathrin heavy chain)
- HSP90AB1 (heat shock protein 90 alpha family class B member 1)
- ZC3H14 (zinc finger CCCH-type containing 14)
- APPBP2 (amyloid beta precursor protein binding protein 2)
- PREPL (prolyl endopeptidase like)
- MORF4L2 (mortality factor 4 like 2)
- LRPPRC (leucine rich pentatricopeptide repeat containing)
- CSE1L (chromosome segregation 1 like)
- RPRD1A (regulation of nuclear pre-mRNA domain containing 1A)
- RCN2 (reticulocalbin 2)
- CBX1 (chromobox 1)
- ANKIB1 (ankyrin repeat and IBR domain containing 1)
- FAM171B (family with sequence similarity 171 member B)
- RPS6KB1 (ribosomal protein S6 kinase B1)
- CAMSAP1 (calmodulin regulated spectrin associated protein 1)
- CCDC47 (coiled-coil domain containing 47)
- PPM1E (protein phosphatase, Mg2+/Mn2+ dependent 1E)
- MATR3 (matrin 3)
- ANLN (anillin, actin binding protein)
- CANX (calnexin)
- GTF3C4 (general transcription factor IIIC subunit 4)
- OPA1 (OPA1 mitochondrial dynamin like GTPase)
- HLTF (helicase like transcription factor)
- MSH2 (mutS homolog 2)
- QSER1 (glutamine and serine rich 1)
- DHX9 (DExH-box helicase 9)
- CERS1 (ceramide synthase 1)
- CSPG5 (chondroitin sulfate proteoglycan 5)
- IPO7 (importin 7)
- TCAF1 (TRPM8 channel associated factor 1)
- XPO1 (exportin 1)
- UBFD1 (ubiquitin family domain containing 1)
- SCAMP1 (secretory carrier membrane protein 1)
- BAZ1B (bromodomain adjacent to zinc finger domain 1B)
